Organism: Escherichia coli K-12
Source: Gene Ontology annotations
Aspect: molecular function
Evidence codes: IBA biological aspect of ancestor; IDA direct assay; IEA electronic annotation; IPI physical interaction

Genes annotated directly (12):
- atpA (ATP synthase F1 complex subunit alpha): enables, IBA
- dbpA (ATP-dependent RNA helicase DbpA): enables, IDA PMID:15654752
- dhaL (dihydroxyacetone kinase subunit L): enables, IDA PMID:15753087
- dnaK (chaperone protein DnaK): enables, IDA PMID:19439666; IDA PMID:7776367
- hda (inibitor of reinitiation of DNA replication): enables, IDA PMID:18977760
- hscA: enables, IDA PMID:11323718
- mutS (DNA mismatch repair protein MutS): enables, IDA PMID:11048711
- oxc (oxalyl-CoA decarboxylase): enables, IDA PMID:20553497; IEA
- pgk (phosphoglycerate kinase): enables, IBA
- ppsR (phosphoenolpyruvate synthetase regulatory protein): enables, IEA
- prs (ribose-phosphate diphosphokinase): enables, IDA PMID:3009477
- tsaE (N(6)-L-threonylcarbamoyladenine synthase, TsaE subunit): enables, IDA PMID:25578970

Complexes and other annotated entities (1):
- ATP synthase complex: enables, IPI PMID:28001127

GO term: ADP binding
Binding to ADP, adenosine 5'-diphosphate.
Identifier: GO:0043531
Synonyms: adenosine 5'-diphosphate binding; adenosine diphosphate binding
Parent terms: is a adenyl ribonucleotide binding; is a anion binding
